Organism: Escherichia coli K-12
Source: Gene Ontology annotations
Aspect: molecular function
Evidence codes: IBA biological aspect of ancestor; IDA direct assay; IEA electronic annotation

Genes annotated directly (2):
- argS: enables, IDA PMID:37899; IEA; IBA
- glyS: enables, IEA

GO term: arginine-tRNA ligase activity
Catalysis of the reaction: ATP + L-arginine + tRNA(Arg) = AMP + diphosphate + L-arginyl-tRNA(Arg).
Identifier: GO:0004814
Synonyms: arginyl-tRNA synthetase activity
Parent terms: is a aminoacyl-tRNA ligase activity
